positive regulation of intrinsic apoptotic signaling pathway
Homo sapiens, miEAA, miRPathDB GO Biological process mature

microRNAs (23):
- hsa-miR-1207-5p
- hsa-miR-125b-5p
- hsa-miR-126-3p
- hsa-miR-133b
- hsa-miR-135a-5p
- hsa-miR-148b-5p
- hsa-miR-155-3p
- hsa-miR-181b-5p
- hsa-miR-182-5p
- hsa-miR-184
- hsa-miR-199a-5p
- hsa-miR-200c-3p
- hsa-miR-206
- hsa-miR-221-3p
- hsa-miR-29a-3p
- hsa-miR-29b-3p
- hsa-miR-331-3p
- hsa-miR-34a-5p
- hsa-miR-429
- hsa-miR-4763-3p
- hsa-miR-505-5p
- hsa-miR-615-3p
- hsa-miR-92a-1-5p
